Organism: Homo sapiens
Source: Enrichr library Rare Diseases AutoRIF ARCHS4 Predictions
Set type: genes associated with a disease
Resource: https://amp.pharm.mssm.edu/geneshot/

Genes (200):
PYCR2, FAM178B, ARHGAP6, GABRE, VARS1, GIPC3, ZNF598, MRPS12, TEX44, WASH5P, RP11-526D8.7, RP11-578F21.4, PKN3, HOXC4, HES4, CGB8, YBX3, FBRSL1, RAC3, NRARP, PICALM, RPL23AP42, TAGLN2, UBL4A, DVL1,
RNF40, GOLGA6D, GS1-600G8.4, GOLGA6L22, TBATA, TMEM215, GOLGA6B, PRM1, PHF19, ZNF580, ZNF628, CIZ1, GTPBP2, TSPAN16, H1-10, NKX2-5, GOLGA6L6, CNOT3, ACRBP, TMCO5B, PPIL2, CPED1, XK, SMCP, COMTD1,
SPATA3, SENP3, PCSK4, TMEM250, ZNF865, CGB5, GOLGA2P6, RP11-566K19.5, HIRA, LRTM3, DUSP21, ZBTB47, HOXD13, SLC6A10P, SAGE1, KDM5C, GARIN5B, HGS, YDJC, KRT8P30, MDC1, SAMD11, SF3A2, TSKS, DNAAF3,
MROH5, SPZ1, HNRNPUL1, RP11-114H24.2, PHF7, ALDH1A2, ODF2, FBXW5, DDX54, RP11-242D8.3, FOXC1, MPP1, PDE6G, TBC1D28, UBE2M, ERVV-2, PGF, ZNF768, HMX1, CBY2, ATAD3A, PRRC2A, CIMAP1D, CTCFL, SOFU1,
ABCB10P4, POLR2A, TMEM191A, NUP214, LMNTD2, NAPRT, SPATA31F1, RP11-384K6.6, MED15, TSSK6, CARM1, HOXB9, RP11-483E23.2, DNM2, GOLGA6L7, TSSK3, SLC25A1, TAOK2, REXO1, BRD2, AF241726.2, ARF1, STRN4, GTF2IP20, TRABD,
TMUB1, RBM42, ADCK2, SOD1P3, THAP7, FBF1, AKT1S1, AK2, HMG20B, BPIFA3, DSCR4, STAT5B, CCDC9, GPR32, CAPN15, INO80E, MFN2, YBX1P2, ATXN2L, SRCAP, ATXN3L, SSX1, RP11-404K5.2, TAF10, UBAC1,
CDC37, SLC4A2, DNAH8, DRICH1, CDK11A, WDTC1, CGB3, UFD1, ADAMTS14, NOC2L, PIM1, CCDC188, ZNF703, CKB, NAA10, ZDHHC19, PPP5C, AP2A1, FOXO4, CHERP, AP004290.1, ISL2, TRMT2A, PSMD3, CHCHD10,
PRAME, TBX1, CLASRP, ADAMTSL4, GOLGA6L5P, UTS2R, GOLGA6L2, KIF2B, POM121, HK1, MNX1, ZNF503, CCHCR1, CMTR1, CDC34, MAZ, CDT1, TBC1D3B, OR2H1, LRRC61, C3orf22, FBRS, CDK16, ANGPT4, TRIM11

Gene set: Mosaic trisomy 9
